Transcription factor: SOX11 (SRY-box transcription factor 11)
Species: Homo sapiens
Database: ChEA3 tissue library, upper GI
Content: genes co-expressed with the factor in samples of this tissue

Co-expressed genes (300):
CADPS, PARD6B, FGF8, PRRG3, GABBR2, GBP1P1, ZNF397, LCMT2, PCDHB1, BICC1, MAFF, SDC3, SCIN, SHOX, HEPACAM, ZNF280B, PPM1N, PCNX2, NPM1P40, CPEB1, DCD, SINHCAFP3, CNKSR2, SLC3A1, TPH1,
ME2, SYT14, TTC39C, BTBD9, MYOG, SLC60A2P1, RIC8B, RP11-628J14.1, PLD5, APOOL, CACNA1A, FAM107A, WIPF3, KCNJ3, FGF23, DPP6, MIXL1, AC006509.7, SPATA17, PCDHGA10, CTD-2062F14.2, GCNT4, RP11-354K4.1, RP11-93O17.2, FADS3,
RIT1, RP11-694O4.1, RP4-569D19.5, ZNF26, CDIN1, CARD8, CAMK2B, TIMM50, SLC2A4, SENP2, SIX3, NTNG1, ZNF268, SLC13A5, OSBPL6, GPM6A, RP11-229P13.2, PLEKHA3, RP11-484L7.1, HNRNPA1P54, SRGAP1, DPPA4, ZNF70, SLC30A7, TRIM41,
MIA2, ZNF426, NR6A1, ARHGEF26, RP11-113I24.1, ZNHIT1, PDGFA, USP8, RIC3, SULT1A1, GTF2IP13, BCDIN3D, SCYL3, PLCE1, RP11-325O24.5, ANK3, CNNM2, UBE2W, MSR1, RPGRIP1, SPATA4, ZBTB20, NABP1, KAT7, PPARA,
CHST5, TNRC6B, CD47, RP11-290O12.1, AC109486.1, GSTM3, IREB2, RP11-617J18.1, GPR85, SLX4IP, FOXP1, DCUN1D3, YIPF4, ADAM17, CCNI2, NCALD, TTC19, HMGN1P14, ZNF302, TRABD2A, MTHFD2P1, RPSAP48, GJD2, NMD3, WDR43,
RP5-994D16.11, RDH11, RP11-179A10.2, CDH6, DNAJB5P1, ARID3A, GRIN2A, UBTFL9, COX7B, CHST12, GDPGP1, FGF12, AC008810.1, AL135745.1, MMAB, BMPR1B, TMEM106B, RNASEH2B, KCNJ2, KLHL34, GIGYF1, OR9Q1, AVL9, PGBD4, WNT3,
RP5-928E24.4, KLLN, SRSF6, EEF1A1P31, PRCP, RP11-38O23.4, TTC39B, MIX23, BTBD7P1, SENP5, SEZ6, RP11-217O12.1, EFR3B, PLA2G4C, CHMP3, ZNF414, ATAD3C, DSEL, AC004057.1, RP11-331N16.1, CRB1, SRGAP2B, MRPS23, ZNF688, HS3ST1,
ASB8, PTGIR, FBXL18, COL8A1, BROX, USF1, ZNF121, TFDP2, PTEN, CTD-2299E8.1, CNTLN, HSPA4, MLLT3, ZNF100, L2HGDH, SLITRK2, ATP5F1A, IL5RA, BTN3A2, RP11-154D6.2, AC000367.1, REX1BD, LMOD3, RGS12, NEUROD2,
UBXN6, EYA1, B3GAT2, AC008914.1, RP11-101P17.14, EMX2, ZNF527, ZNF83, LRTM1, SOCS2, H3P6, TMTC3, MIMS1, PPM1K, MTND1P23, MTO1, MACC1, AL355480.3, INPP5F, DBN1, ADH6, SLITRK4, RNF152, BACH2, APOBEC3D,
PDK1, RP11-24B13.2, CNOT7, RPS6P7, TULP4, AC073476.1, ZNF7, MAEA, LLNLF-187D8.1, RAD54L2, DMWD, RP11-480O10.2, PIAS2, BAP1, RAD52, UGT2B11, SLC24A2, RPS3AP46, LRRC69, HS3ST3B1, CELF5, NDUFB2, SSH1, ZSWIM1, RPS14P4,
ITGAX, NOG, ASB3, RAD51C, UBE2D4, AC004386.4, RAB12, ZNF557, ANKRD1, PRRT2, FBXO33, OPHN1, CTC-340A15.1, CA14, MED19, SPG7, SAG, BAG4, SFI1, HTATSF1P1, EEF1A1P41, GMFB, TBC1D7, NEGR1, PSMB9,
C10orf67, PLA2R1, ARID5B, TOX4, TRIM72, ERCC4, FAM76A, SENP7, MT-ND4L, PCDHA5, DNMT3A, RGS16, ORC6, ESRRB, RPS6KA6, MINAR2, RBM22P2, MAB21L3, RP11-358L22.2, ZNG1E, GTF2H5, MARCHF6, AC009474.2, NAALADL2, ST3GAL2
